Organism: Homo sapiens
Source: Harmonizome dataset Reactome Pathways 2014
Set type: pathway

Genes (13):
- RALA (RAS like proto-oncogene A)
- MAPK11 (mitogen-activated protein kinase 11)
- HRAS (HRas proto-oncogene, GTPase)
- MAPKAPK3 (MAPK activated protein kinase 3)
- NRAS (NRAS proto-oncogene, GTPase)
- MAPK13 (mitogen-activated protein kinase 13)
- RALGDS (ral guanine nucleotide dissociation stimulator)
- MAPKAPK2 (MAPK activated protein kinase 2)
- RALB (RAS like proto-oncogene B)
- KRAS (KRas proto-oncogene, GTPase)
- MAPK14 (mitogen-activated protein kinase 14)
- MAPK12 (mitogen-activated protein kinase 12)
- SRC (SRC proto-oncogene, non-receptor tyrosine kinase)

Set: p38MAPK events
Link: http://www.reactome.org/PathwayBrowser/#/R-HSA-171007
